# CYP7B1

Organism: Homo sapiens
Source: miEAA, NPInter mature

microRNAs (48):
hsa-miR-300, hsa-miR-543, hsa-miR-548l, hsa-miR-548b-3p, hsa-miR-493-3p, hsa-miR-524-3p, hsa-miR-491-3p, hsa-miR-16-2-3p, hsa-miR-433-3p, hsa-miR-142-3p, hsa-miR-3143, hsa-miR-2054, hsa-miR-1283, hsa-miR-548m, hsa-miR-559, hsa-miR-586, hsa-miR-3168, hsa-miR-381-3p, hsa-miR-873-5p, hsa-miR-520g-3p, hsa-miR-548i, hsa-miR-4273, hsa-miR-548d-3p, hsa-miR-488-3p, hsa-miR-548h-5p,
hsa-miR-379-3p, hsa-miR-411-3p, hsa-miR-3174, hsa-miR-548c-3p, hsa-miR-195-3p, hsa-miR-1252-5p, hsa-miR-26b-3p, hsa-miR-624-3p, hsa-miR-548j-5p, hsa-miR-506-3p, hsa-miR-1284, hsa-miR-520d-3p, hsa-miR-573, hsa-miR-548k, hsa-miR-1279, hsa-miR-548w, hsa-miR-548a-5p, hsa-miR-548n, hsa-miR-375-3p, hsa-miR-505-3p, hsa-miR-182-3p, hsa-miR-520h, hsa-miR-3157-5p
